UCAUAGA
Homo sapiens, miEAA, miRBase Seed family mature

microRNAs (2):
hsa-miR-376b-3p, hsa-miR-376a-3p
